Onecut1 (one cut domain, family member 1)
Mus musculus, ChIP-Atlas target genes

Method: ChIP-seq peaks within 1 kb of the transcription start site, averaged over public experiments; at most 1,000 genes are listed

Genes ranked by mean peak score (1000):
Zfp689, Sh3pxd2a, C9orf72, Arsa, Asf1b, Sult2a8, Rpl36, Tmem11, Cbs, Igf2, Os9, Slc2a2, Slc6a12, Cul2, Cyp2c70, Apcs, Tmc1, A630076J17Rik, Arsg, Sec23ip, Psen2, Wipi1, Uox, Ift43, Rnmt,
Mims1, Nr2c1, Smu1, Slc30a10, Ugt2b1, Churc1, Ablim1, Rdh7, Psmc4, Map7d1, Ska2, Prr11, Leap2, Tedc2, Ppip5k2, Gin1, Nf2, Nudcd3, Vwa2, Foxa2, Dars1, Zfhx2, Snip1, Cyp2c54, Elp1,
Abitram, Ip6k2, Tdo2, Ambp, Actr6, Rps23, Ndrg2, Rab11a, Slc25a48, Otulin, H2ac21, Cyp2c67, Uckl1, Taok3, G6pc1, Tspan31, Garin5a, Emc10, Rab4b, Zfhx4, Pbdc1, Sspn, Rps6ka5, Fzr1, Atp6v0d1,
Mospd3, Ablim2, Hrg, Faah, Rab40c, 2900026A02Rik, Ccdc171, Cfb, Supt7l, Slc4a1ap, Nicn1, Dars2, Ahcy, Ikzf5, Acadsb, Aqp8, Snrpc, Micos10, Dido1, Rbbp5, Ints5, Naa60, Mup22, Arrdc4, Wdr82,
Mn1, Lipc, Fcsk, Pla2g15, Alyref2, Mcidas, Cyp2c40, Cyp2c69, Cabcoco1, Slc2a9, Gucy2g, Trir, Hnrnpa1, Cbx5, Lsg1, Gadd45b, Ccdc174, Urm1, Ttc38, Cyp7a1, Mbl1, Ptprd, Tfe3, Mmp19, Eef1akmt1,
Fam169b, Ing3, Rdm1, Nsun4, Rsph14, Rsrc2, Kntc1, Mocs2, Omp, Slc37a1, Brip1, Cln6, Mmd, Mmp14, Cfhr2, Cpn1, Epha1, Zdhhc6, Vti1a, Pla2g6, Spef1l, Pramel12, Cyp3a13, Iah1, Plcg1,
Nup155, Snx29, Gbp6, Nadk2, Creb3l1, Lpar6, Hbs1l, Tshz2, C8a, Faxdc2, Cnot8, Spp2, Spryd4, Tmco4, Serpina11, Creb3l2, Gid8, Pkp4, Kank2, Eif4e, Mup9, Zfp27, Top2b, Naca, Nmd3,
Osbpl7, Lurap1l, Pou2f1, Fam90a1b, Apoo, Slc22a26, Mup12, Pskh1, Pomt1, Pgghg, Pappa2, Gns, Evi5l, Cyp2c68, Cyp2j5, Ibtk, Armc2, Pgm1, Zfp39, Bdh1, Uqcrc1, Swsap1, Garem1, H4c8, Gadd45gip1,
Hsd17b2, Il6st, Retreg1, F12, Cux1, Cspg5, Cenpv, Ugt2b36, Trpm1, Srpk2, Tspan12, Cdc50a, Rbm25, Tars1, Klb, Gcat, Cp, Fbxo6, Igfals, Cnot3, Mup7, Bnip3l, Arpin, Acot1, Dctn6,
Med31, 4930563E22Rik, Cyp2c50, Dsc2, Pdzk1, Cd160, Fhod3, Rad54b, Mrps22, Deptor, Snupn, Erc2, Rnf5, Sin3a, Tbc1d10b, Mylpf, Ranbp2, Nudt2, Kif24, Eif3d, Fam222b, Aass, Slc25a42, Pnpla6, Med20,
Gm20517, Bysl, Bag4, Trappc8, Ntn4, Pzp2, Wars2, Vbp1, Vtn, Ubb, Mup2, Pm20d1, Lnpep, Acadm, Dnaaf10, Pno1, Dus3l, Ndfip1, Klk1b4, Mup16, Znrf1, Rusf1, Smim15, Pdk2, Nostrin,
Ubl3, Pi4k2a, Hnf4a, Fis1, Gramd2b, Tm7sf2, Zcwpw1, Mepce, Crp, Mgrn1, Dapk1, Cry1, Plpp3, Mup14, Aco1, Mapkapk5, Sesn1, Cep57l1, Urad, Gask1a, Tbc1d7, Vill, Rae1, Gbp10, Serpina1c,
F9, Hal, Naxd, Mup11, Plekhb1, Cmtm8, Ca3, Mup17, Klf7, Relch, Pign, Slc25a25, Tnfaip8l3, Mup15, Coq8a, Mtpap, Dtnb, A1bg, Pim1, Thrsp, Hbp1, Mup19, Cstf1, Aurka, Washc2,
Mup1, Smad5, Stard4, Itih1, Rbis, Serpina3m, Cux2, Prpf3, Svil, Mup8, Fnbp4, Sntg2, Tmem222, Fabp1, Tlr11, Lin7a, Fmo1, Poc1a, Pnpla3, Stx8, Cfap52, Cyb5r3, Tspan10, Eprs1, Mrpl4,
Rangap1, Pja1, Stat5b, Hook3, Zfp385b, Taf1c, Kdm5c, Ccdc107, Ccar2, Zfp872, Smyd1, Fign, Sdc4, Dbi, 3110009E18Rik, Sephs2, Adcy10, Sh2d4a, Zfand6, Mkln1, Slc35e2, Plekhh3, Atxn7l3b, Dsp, Fip1l1,
Arid5b, Cd40lg, Pgpep1, Chd1l, Dnm1l, Prr14, Pcbd2, Edrf1, Cyp1a2, Zfand2b, Spin1, Bcar3, Dusp10, 1700056E22Rik, P2ry12, Angptl6, Ahctf1, Tnrc6b, Glg1, Spag8, Ipo11, Zfyve1, Nmral1, Plec, Etf1,
Pigq, Sarm1, Tmem144, Adgrf5, Tfb2m, Cnst, Mgat1, Nars1, Mup10, Mief1, Nsfl1c, Lpin2, Bbs10, Sirt7, Pcyt1a, Lgals3bp, Pccb, Mrpl22, Gpt2, Slco1a1, Tcf7l2, Pdcd4, Psmb4, Zfp729b, Ccdc9,
Stmp1, Dipk1a, Atg4c, Zfp395, Tmem170, Rnf111, Sult3a1, Lhfpl7, Mmadhc, Ergic3, Atg10, 6430550D23Rik, Myh9, Gpx7, Borcs5, Ebp, St6gal1, Spry1, Ccdc28b, Mrpl16, Vnn3, Slc25a17, Serping1, Slc38a4, Tubb2a,
Msra, Serpina1e, Krt222, Extl2, Mcu, Dmxl2, Igf1, Vcpip1, Cwc22, Habp2, Gimd1, Cep250, Avpi1, Dnajb5, Naif1, Timm9, 2700049A03Rik, Zfp729a, Tm4sf4, Gjb1, Zc4h2, Timcc, Tubb4b, Hnf4g, Ylpm1,
Tbccd1, Dnajb11, Rab18, Kmt2c, Ccdc90b, Prpf19, Oplah, Frat1, Btbd16, Angptl3, Rabgap1, Bahcc1, Ccser2, Eif3h, Hnmt, Gabarapl2, Asb2, Ugt1a1, Bcl9, Tulp2, Eif4b, Cfap20, Rap1gap, Sema4g, Degs1,
Serpina1d, Frmd7, D3Ertd751e, Akirin2, Gata4, Zfp709, Pdia4, Gosr2, Ciao2b, Paxip1, Adra2b, Slc22a27, Sntb2, Ankrd10, Fbxl20, Gatd3a, Nr0b2, Hunk, Hebp1, Dph7, Mup13, Stx6, Abca8b, Ssr2, Tctn2,
Impa1, Stk33, Zfp386, Cyp2c39, Cdip1, Pdcd5, Apoa1, Ociad2, Vkorc1, Rigi, Smim12, Gpx4, Arhgap26, Mup3, Shc2, Serpina1b, Fam151b, Tcea1, Atxn7l2, Septin5, Reep6, Pcsk4, Insig2, F5, Fanca,
Amt, Sgip1, Usp14, Cebpa, Hsd17b3, Tatdn2, Kdm8, Sf3b3, Cog4, Polr3gl, Hmg20b, Mtx3, Gtf2ird1, Rbl1, Nhlrc2, Mgst1, Dclre1a, Gbp2, Nphp1, Dync2h1, Dcun1d5, Nbn, Zkscan1, Hdhd3, Dpagt1,
Kdm2b, Haus4, Tle4, Tfr2, Rem2, Mrtfb, F2, Setd6, Slc49a4, Wdr46, Pfdn6, BC005537, Pa2g4, Gtpbp3, Czib, Bcl6, Lrch4, Rbms1, Chd7, Zfp809, Atxn7l1, Copb2, Ppat, Paics, Tlr2,
Tpi1, Meig1, Gtpbp8, Avil, Qser1, Morf4l2, Rtl9, Triap1, Gfod1, Gatc, Ncald, Fgl1, Ypel1, Zfp959, Ccdc12, Rcc2, Foxp1, Zfp874b, Nit2, Cables2, Agxt, Erc1, Prlr, Qpctl, Zfp277,
Dock4, Sae1, Amacr, Zfp141, Six5, Loxl4, Ccdc30, Proc, Mup20, Eps15, Sec24a, Nek8, Rabggta, Osbpl9, Ino80e, Hirip3, Ipo8, Bambi, Vcpkmt, Pbld1, Mettl8, Dcaf17, Atf6b, Fem1a, Adra1b,
Atp1b3, Hsdl2, Prpf38b, C1qtnf1, Pnn, Pcmtd1, Ntrk1, Insrr, Zfp60, Apoc1, Pparg, Rcan2, Nup54, Fam50b, Psd3, Hsd17b10, Csrp2, Eif2b3, H2bc6, Pdp1, Usp47, Sult5a1, Lyn, Cnksr3, Nr5a2,
Cep70, Il15, Gclc, Ccdc62, Cald1, Neu3, Nr1i3, Rapgef6, Mup18, Hmgb2, Ddx56, Zfp78, Urah, Snrpd2, Nefl, Gal3st1, Zc3h18, Taldo1, Ece1, Sos1, Sft2d2, Thoc7, Rcl1, Thumpd2, Rnf32,
Neil1, Syde2, Ctsb, Larp4b, Sbno2, Garnl3, Tmem41b, Mrps23, Mup21, Snx25, Rsph4a, Tada1, Bid, Wdr13, Zfp574, Bub3, Cnpy2, Lsr, Fam187b, Parp11, Opa3, Vmac, Ndufa11, Anp32a, Smtn,
Sec16b, Vmn2r130, Tmem267, Angpt1, Upp2, Acvr1, N4bp2, Zeb1, Fezf1, Tacc2, Abracl, Slco1c1, Cox8a, Mr1, Usp2, Ifih1, Hyal1, Zbtb10, Kdm6a, Gpn1, Zfp811, Lims2, Tgif1, Nrn1, Krit1,
Ankib1, Paqr4, Dst, Ppp1cb, Tspan33, Nr6a1, Mtx1, Nck1, Nsd3, Sgk3, Lysmd3, Sphk2, Rpe, Txnl4b, Dhx38, Ddc, Cpeb3, Brox, Aida, 1600014C10Rik, Rpf1, Yjefn3, Bmp1, Mbtps1, Mpv17l2,
Grk3, Psmd7, Or2b28, Arl4a, Zfp119b, Prcd, Hspa5, Tlk1, Bivm, Ermp1, Spout1, Stap2, Zfp119a, Hacl1, Btd, Fbxl19, Scube3, A430033K04Rik, Casp2, Zscan21, Bcl2l1, Polr2a, Eif1b, Dusp23, Sh2b1,
Rab30, Tfpt, Sec61a1, Prpf31, Emsy, Slc30a7, Rundc3a, 4921524J17Rik, Thpo, Chrd, Porcn, Gdi2, Cyp2c37, Abcb11, Xkr9, Hp, Cdk19, Sema6d, Shisa5, Pfn2, Ap3m2, Meak7, Ca7, Slc25a40, Mat2b,
Dbf4, Spcs1, Glt8d1, Mief2, Flii, Pemt, Cpsf1, Meis1, Cdca7, Ccn1, Tlr3, Cox17, Otop3, Abca6, Ddx39b, Apof, Faf2, Psme1, Adamtsl2, Flna, F10, Nfib, Actn1, Zfp738, Tent4b,
Vcp, Hsd17b14, Mis12, Derl2, Gtf2h3, Mre11a, Ankrd49, Ppig, Scfd2, Psat1, Cpn2, Eif4ebp2, Eid1, Tbce, Prcp, Ddias, Fzd5, Kat7, Arfgef3, Tecpr1, Ovgp1, Mme, Rybp, Adamts17, Crls1,
Gtpbp1, Eif4g1, Etv6, Ctdp1, Tsacc, Cct3, Trim11, Ogfod2, Dennd5b, Rars2, Orc3, Impdh2, Emc9, Washc4, Safb2, Safb, Smim30, Pou2af2, Rplp1, Atg7, Sarnp, Ormdl2, Ppp4r3b, Vkorc1l1, Pfn1,
Uxt, Cdkn2aip, Tnfrsf1b, Diaph2, Rab28, Pknox1, Ptgfr, Poc5, Mat1a, Masp2, Cyp4f14, AW146154, Fas, Gpd2, Asb4, Ube2d2a, Arhgap29, F11, Rnf8, Cfap20dc, Nfatc2ip, Gpr55, Immt, Aff4, Rnf141,
Prrc2a, Prrg4, Zfp281, Rer1, Morn1, Cped1, Trim2, Abraxas1, Inip, Gtf2b, Sash1, Brd3os, Prpf4b, Fggy, Oasl1, Rap2a, Uevld, Rab3ip, Chd9, Cd274, Cdc73, Ddx55, Supt6, Sdf2, Fabp2,
Slc25a22, Slc67a1, Fkbp8, Ppm1l, Tet2, Srgap3, A2m, Glce, Ddx5, Cep95, Bsdc1, Cyp4f15, Glo1, Setdb2, Gm45935, Cab39l, Spsb1, Lmna, Tmem126b, Tbc1d16, Ccdc40, Ctse, Ifit1bl1, Trafd1, Plekhf1,
Eef2, Defb30, Adk, Usp5, Dhrs7, Cdca3, Dclre1c, Mff, Zfp341, Sult2a1, Ip6k1, Trim45, Garre1, Taar1, Septin7, Cyp2c38, Tomm40, Phax, Aldh7a1, Lims1, Zfp507, Rps23rg1, Kdm4a, Itih2, Smim10l1
